Organism: Homo sapiens
Source: Enrichr library Rare Diseases AutoRIF ARCHS4 Predictions
Set type: genes associated with a disease
Resource: https://amp.pharm.mssm.edu/geneshot/

Genes (200):
A1BG, A1CF, AADAC, ABCB11, ABCB4, ABCC6, ABCG5, ABCG8, ACOT12, ACOX2, ACSM2A, ACSM2B, ACSM5, ADH1A, ADH1C, ADH4, ADH6, AFM, AGT, AGXT, AGXT2, AKR1C4, ALB, ALDH1L1, ALDH4A1,
ALDH8A1, AMBP, AMDHD1, ANG, ANGPTL3, AOX1, APCS, APOA5, APOC1, APOC2, APOC3, APOC4, APOC4-APOC2, APOF, APOH, ARG1, ASGR1, ASGR2, AZGP1P1, BAAT, BHMT, BHMT2, C2, C3, C3P1,
C4A, C4B, C4BPA, C5, C6, C8A, C8B, C9, CFB, CFH, CFHR1, CFHR2, CFHR3, CFHR4, CFHR5, CFI, CPB2, CPN1, CPN2, CYP2A6, CYP2B6, CYP2C18, CYP2C8, CYP2C9, CYP2D6,
CYP2E1, CYP4A11, CYP4A22, CYP4F2, CYP8B1, DMGDH, DPYS, EHHADH, F11, F12, F13B, F2, F7, F9, FCN2, FETUB, FGA, FGB, FGG, FGL1, FMO3, FMO5, FTCD, G6PC1, GBP7,
GCKR, GJB1, GLYAT, GLYATL1, GLYCTK, GNMT, GYS2, HABP2, HAO1, HAO2, HGD, HGFAC, HMGCS2, HNF4A, HP, HPD, HPN, HPR, HPX, HRG, HSD17B6, HYAL1, IGFALS, INHBC, ITIH1,
ITIH2, ITIH3, ITIH4, KLKB1, KNG1, LPA, LRG1, MASP2, MAT1A, MBL2, MLXIPL, MST1, MTND4P20, NAT2, NR1H4, NR1I2, OIT3, ORM1, ORM2, OTC, PAH, PCK1, PGLYRP2, PIPOX, PLG,
PLGLB2, PON1, PROC, PRODH2, RBP4, RBP5, RDH16, RGN, RP11-35N6.6, RP4-608O15.3, RP5-966M1.6, SAA4, SARDH, SDS, SEC16B, SERPINA1, SERPINA10, SERPINA11, SERPINA4, SERPINA7, SERPINC1, SERPIND1, SERPINF2, SHMT1, SLC10A1,
SLC13A5, SLC22A1, SLC22A10, SLC22A7, SLC25A47, SLC27A2, SLC27A5, SLC28A1, SLC2A2, SLC38A3, SLCO1B1, SULT2A1, TAT, TDO2, TFR2, TMPRSS6, UGT1A1, UGT1A3, UGT1A4, UGT2B10, UGT2B15, UGT2B4, UGT2B7, UROC1, VTN

Set: Atransferrinemia
